# Glycine

Organism: Homo sapiens
Source: Enrichr library IDG Drug Targets 2022
Set type: protein targets of a drug or compound
Resource: https://drugcentral.org/

Genes (9):
GRIN1, GRIN2A, GRIN2B, GRIN2C, GRIN2D, GRIN3A, GRIN3B, OR51E2, SLC6A9
